# r6 part of spinal trigeminal nucleus, pars oralis

Organism: Mus musculus
Source: Enrichr library Allen Brain Atlas
Set type: genes expressed above or below the brain average in a brain structure
Resource: http://www.brain-map.org/

Up-regulated or higher (301):
A3galt2, Acoxl, Actl7a, Adcy4, Amotl2, Ankrd16, Antxr2, Anxa4, Aoc2, Apex1, Arhgap22, Arhgap28, Arpc1b, Arsi, Art3, Asb17, Ascc3, Ascl2, Baz2b, Bcl7b, Best2, Bpifc, C11ORF63, C19ORF24, C19ORF81,
C1ORF112, C2cd2, C2cd3, C2ORF82, C3ORF33, C4ORF47, C5ar1, C9ORF173, Card9, Casp9, Castor1, Cblc, Ccdc146, Ccdc154, Ccdc89, Cd177, Cd320, Cdc42bpg, Cdh7, Cdkal1, Cdkn2aip, Cep290, Cfap263, Cfap53, Cgrrf1,
Chrac1, Chrnb1, Cited1, Clec4n, Cmc1, Cnfn, Cpvl, Crisp2, CST9L, Ctf1, CTRB2, Ctsk, Cwf19l2, CYP2C8, Dbp, Ddx59, Dhx38, Dnai7, Dnlz, Dock8, Dok7, Dpys, Dusp28, Eaf1, Ears2,
Eci2, Elmod3, Entpd3, Esyt1, Evi2a, Evpl, Eya4, F10, F13b, Faf1, Fap, Fbln7, Fbxo16, Fbxo24, Fbxo36, Fbxo40, Fbxo48, Fchsd2, Fermt3, Fgfbp3, Fnta, Frat2, Frrs1, Fscn2, G6pc2,
Galk2, Gas2, Gask1b, Gbx2, Gcm1, Gemin7, Gen1, Gimap1-gimap5, Gja8, Gjb3, Gjb5, Glud1, Gnaz, Gpr65, Gpr84, Gsc, Hapln1, Hbp1, Hccs, Hdx, Hhat, Higd1a, Higd1b, Hmgxb4, Hnrnpa2b1,
Hoxc4, Hscb, Hspb2, Ikzf1, Il18r1, Ing5, Ints2, Iqcf5, Itpr3, Jmy, Kank2, Kank4, Kazald1, Kcnip1, Kcnj13, Kcnq4, Khk, Laptm5, Lcn2, Ldlrap1, Litaf, LOC100652824, LOC101928761, Loxl2, Lrp2bp,
Lrrc25, Lrrtm2, Lsg1, Ly6d, M6pr, Mad2l1bp, Mdga2, Med4, Med8, Mepe, Mfsd2b, Mogat1, Mrps12, Mtap, Mthfd1l, Myo1a, Naalad2, Nans, Nat9, Ndufs6, Nectin4, Nol3, Nr1i3, Nr2c2ap, Nup54,
Ogg1, Oit3, Or1n2, Or2t1, Or51f2, Or52h1, OR5J2, Or9q1, Otoa, Otop2, Pabir2, Paox, Parva, Pate2, Pax8, Pcdhb5, Pcdhgb5, Pex14, Pgls, Pglyrp2, Phox2b, Pigh, Pigm, Plcd4, Plin4,
Plpp4, Pold3, Polm, Prcp, Prps2, Pstpip2, Ptgfr, R3hdml, Rab38, Rarres1, Rbks, Rbm11, Reep4, Rhbdd3, Rilp, Rnase11, Rnase6, Rnaseh2a, Rnf216, Rpl18a, Rpp14, Rrp36, Rspo4, Rtp1, Runx3,
S100a3, Sack1e, Samd4, Saxo6, Scfd2, Sdr9c7, Sema3d, Septin14, Serpinb12, Wbp4, Sfrp1, Shh, Siglec1, Sigmar1, Slc13a2, Slc16a11, Slc22a8, Slc25a20, Slc30a8, Slc40a1, Slc7a7, Slc9a8, Spag1, Spice1, Sstr5,
Ston2, Sun5, Susd5, Sv2c, Syt3, Taf4b, Taf6l, Tas1r3, Tas2r146-ps1, Tcaf2, Tekt5, Tgfb1i1, Tgfbrap1, Thbs2, Thg1l, Timm17a, Tktl1, Tlr7, Tlx1, Tmcc3, Tmem160, Tmem71, Tns4, Traf3ip3, Troap,
Tsen15, Tspan32, Tti2, Ugt2a3, Ulk1, Usp25, Utp6, Vars2, Vsnl1, Vwa1, Wdr72, Xaf1, Xcr1, Zc3h12c, Zcwpw2, Zfp217, Zfp511, Zfp551, Zfp691, Zkscan2, Zmat1, Zmym1, ZNF438, ZNF454, Zng1,
Zswim3

Down-regulated or lower (300):
Abhd14a, Abl2, Ablim3, Adam10, Adam11, Adamts15, Adcy6, Adgrf1, Agr2, Agr3, Aldh4a1, Alpk3, Amt, Ankrd1, Ankrd39, Ankrd44, Arfgap2, Arid3b, Ark2c, Arl2bp, Arl6ip5, Arpc2, Arpc3, Atg9b, Atp6v1e2,
Avl9, Banf1, Bex4, Brip1, Btbd7, C1ORF189, C2ORF88, C4ORF29, C9ORF135, Cabyr, Cacna2d1, Cacnb3, Camkk2, Card6, Casr, Cbll1, Cby1, Ccdc138, Ccdc17, Ccdc97, Ccnd1, Ccr6, Cdc42ep4, Cdh11, Cdk5,
Cdk5rap3, Celf4, Cend1, Cgref1, Chd5, Chmp2a, Clp1, Clpx, Cnpy4, Col18a1, Col25a1, Col6a2, Copz1, Copz2, Cpa3, Cpne8, Cpsf7, Cryl1, Crym, Csgalnact1, Cth, Cxcl2, Cyc1, Dapk1, Dapp1,
Dcaf7, Dctn4, Dlgap5, Dmbt1, Dnajc4, Edc4, Eef1b2, Eif5a, Enoph1, Enpp5, Eps15, Esf1, Exoc3, Fads2, Fam117b, Fam120c, Fam181b, Fam76a, Fam81b, Fancl, Fbxo17, Fer, Ferry3, Fgf3, Flii,
Flrt1, Flrt3, Fmnl3, Fxr1, Fxr2, Gamt, Gata3, Gjb4, Glb1, Glra2, Gpr153, Gria1, Grip1, Gstp1, Gtf3a, Gucy1b1, Hddc3, Hey1, Hipk1, Hpcal4, Hspa2, Ica1l, Ifne, Ighmbp2, Igsf8,
Iho1, Irf7, Irx1, Kat8, Kcnmb4, Khsrp, Klhdc8b, Klrb1, Kprp, Ldha, Lipc, Lrrc36, Lrrc8d, Lrrn2, Lrtm1, Ly6h, Lyrm4, Mansc1, Map3k2, Marchf10, Mbd6, Mboat7, Mcfd2, Mdm4, Mea1,
Mfap3, Morn1, Mpzl3, Mrpl50, Mta1, Mttp, Myo3b, Nags, Nbea, Ncoa3, Nedd8, Nell2, Nfe2l1, Nin, Nodal, Nos3, Ntn4, Nudcd1, Oaf, Opn4, Or11h6, Pcbp4, Pcp2, Pcyt2, Pea15a,
Pgrmc2, Phf13, Phf3, Phyh, Pik3c2g, Plekhm3, Pmepa1, Poldip3, Poll, Popdc1, Ppp1r1b, Pprc1, Prmt2, Prox1, Prr14, Prrc1, Psme3ip1, Ptpn1, Ptprn2, Ptpro, Ptpru, Rab11fip3, Rab1a, Rab3c, Rcor2,
Rd3, Rgl3, Rgs8, Rhbdl1, Rnase9, Zfp36, Rnf151, Rnf215, Rpap3, Rpl27a, Rpl30, Rpl31, Rps15a, Rps3, RSPH3, Rybp, S1pr1, Samd12, Scn3b, Sec61b, Selenom, Sema3c, Senp2, Serpinb7, Sestd1,
Sgsm2, Shisa2, Sil1, Sin3a, Slc1a3, Slc1a7, Gda, Slc26a7, Slc2a13, Slc35a1, Slc4a1ap, Sox12, Spcs1, Spcs2, Spint2, Spn, Spryd3, Srebf2, Srsf2, Srsf3, Ssr4, Stau2, Stk38, Stx12, Stx5a,
Syce1, Syn2, Syt5, Syt9, T, Taf1, Taf12, Tbc1d10c, Tfap2c, Tlcd2, Tln1, Tmed1, Tmed10, Tmeff2, Tmem179b, Tmem200a, Tmem201, Tmem209, Tmem38a, Tmem74, Tmprss4, Tnfsf15, Tnfsf4, Tnfsf8, Toe1,
Tollip, Tpd52, Trim21, Trmt1, Trub1, Tspan11, Tspan31, Tspoap1, Tusc3, Txndc12, Uck1, Upf3b, Utp18, Vldlr, Vps33a, Wdpcp, Wt1, Zfp207, Zfp36l2, Zfp462, Zmynd8, ZNF25, ZNF790, Zscan22, Zwint
